Kinase: CHEK1 (checkpoint kinase 1)
Species: Homo sapiens
Database: KEA3, Cheng.PPI library
Content: binding partners compiled by Cheng and colleagues

Interacting proteins (50):
AATF, AKT1, ATM, ATR, BLM, BRCA1, CDC25A, CDC25B, CDC25C, CHUK, CLSPN, COPS5, CSNK2A1, CSNK2B, CUL1, CUL4A, DDB1, DNMT1, FANCE, HSP90AA1, HSP90AB1, LATS2, MDM4, MEN1, MEPE,
MSH2, MSH6, NEK9, PIGM, POLA1, PRKDC, PSME1, RAD51, RB1, RELA, SFN, SIRT1, SIRT5, SMAD4, TCF4, TIMELESS, TLK1, TP53, UBA52, USP7, XIAP, XPO1, XRCC5, XRCC6, YWHAG
